Organism: Homo sapiens
Source: Enrichr library ARCHS4 IDG Coexp
Set type: genes whose expression correlates most with the named gene across public RNA-seq samples
Resource: http://amp.pharm.mssm.edu/archs4

Genes (299):
ABCA9, AC004076.7, AC007881.4, AC008072.1, AC008565.1, AC024560.3, AC090958.1, AC156455.2, ACKR2, ACOT11, ADAM32, ADAMTSL3, ADRA1A, AGBL4, AKR1B15, AL138479.3, ALG11, ALPK1, ANKLE1, ANKRD20A19P, ANKRD31, ANKRD36BP2, AP002962.1, ARHGAP28, ARID4B,
ARL17B, ASB18, ASB3, ASB4, ASPA, ASTN2, ATP9B, BMS1P17, BTF3L4, C12orf60, C12orf76, C2orf81, C2orf92, CAPS2, CATIP, CATSPER2, CCDC122, CCDC125, CCDC144A, CCDC144BP, CCDC148, CCDC158, CCDC169, CCDC30, CCDC90B,
CDH8, CFAP36, CFAP69, CFAP92, CLN5, CMSS1, CORIN, COX7A2, CPHL1P, CPT1C, CROCCP3, CRYBB2P1, CSTPP1, CTC-281F24.3, CTD-2311M21.2, CTD-2554C21.2, CTD-3006G17.2, CYB5R4, CYB5R5, CYP46A1, DCDC1, DCHS2, DELEC1, DRC8, DRD5,
DUSP12, DYNAP, DYNC2LI1, DYNLT1, EFCAB12, EFCAB3, EFCAB6, EFHC1, ELOC, ENPP7P12, EPB41L4A, EPPIN, EPS15P1, ERVW-1, FAM133CP, FAM135B, FAM227A, FAM228B, FAM241A, FAM47E, FBXL2, FBXO15, FBXO24, FGF13, FGF18,
FGGY, FOXL2NB, FOXS1, FRK, FSIP2, GADL1, GALR1, GET1, GLIPR1L2, GNRHR2, GPR137C, GRAMD4P3, GRM7, GSTO2, GTF2H5, GTF2IP7, GYG2P1, HCAR1, HLA-L, HPF1, HTN1, HTN3, HTRA4, HYKK, IFT43,
IGFL4, INO80C, INSL6, INTU, IQCF3, KATNAL2, KCNE4, KCNJ5, KCNT2, KCNV1, KCTD19, KCTD9P6, KIAA1328, KIAA2012, KIF6, KIR3DX1, LCN15, LDHAL6CP, LHFPL5, LINC00680, LINC02898, LIPT1, LRMDA, LRRC74B, MAB21L3,
MCF2L2, METTL6, MIPOL1, MRLN, MTRFR, MYCBPAP, MYLK3, MYORG, NDUFS4, NECTIN4-AS1, NOPCHAP1, NPFFR1, NSUN6, NUDT9, NUGGC, NXNL2, ODF2L, OLA1P3, OPRD1, OR11A1, OR7D2, ORC4, PATE4, PCDHA10, PCDHA4,
PCDHA9, PCDHGB8P, PET100, PGM5P2, PIGP, PKD1L2, PLEKHD1, POTEC, PPIAL4G, PPP5D1P, PRDM5, PRLHR, RAD51D, RDH16, REDIC1, REXO1L1P, RP1-76C18.1, RP11-1016B18.1, RP11-124L9.2, RP11-153M7.3, RP11-15J10.8, RP11-307A17.2, RP11-386I23.1, RP11-438P9.1, RP11-452D2.2,
RP11-455G16.1, RP11-484L7.2, RP11-492D6.3, RP11-515E23.1, RP11-526A4.1, RP11-536C10.3, RP11-574M7.1, RP11-749H20.3, RP11-74M13.4, RP5-1000K24.2, RP5-1063M23.3, RPAP2, RPGRIP1L, RPS15A, RSPRY1, RUFY2, SEPTIN7P2, SERF1A, SHC4, SHISA9, SHPRH, SLC14A2, SLC22A25, SLC30A2, SLC4A5,
SLFN12L, SMIM11B, SPAG16, SPATA1, SPATA17, SPATA6L, SPATA7, SPEF2, SPINK9, SPRYD7, SPTLC3, SRD5A1, SSBP2, STK3, STK33, SUCLG2P4, SULT1C5P, TCAF2, TEX35, TEX9, TIGD1, TLL2, TM2D3, TMC2, TMEM182,
TMEM212, TMEM78, TMPOP1, TOGARAM2, TPH2, TRAPPC3L, TTC34, UBE2V2, UNC80, VWA5B1, WDPCP, WFDC1, WHAMMP3, WTIP, ZBTB8B, ZC3H11D, ZDHHC15, ZNF226, ZNF233, ZNF286B, ZNF292, ZNF333, ZNF37A, ZNF37BP, ZNF382,
ZNF429, ZNF431, ZNF470, ZNF471, ZNF480, ZNF519, ZNF557, ZNF562, ZNF583, ZNF625, ZNF626, ZNF667, ZNF670-ZNF695, ZNF684, ZNF713, ZNF738, ZNF773, ZNF774, ZNF790, ZNF829, ZNF835, ZNF891, ZNHIT3, ZSCAN30

Set: CDKL3 IDG kinase ARCHS4 coexpression
